GO term: clathrin-coated pit
Species: Arabidopsis thaliana
Database: Gene Ontology annotations
Description: A part of the endomembrane system in the form of an invagination of a membrane upon which a clathrin coat forms, and that can be converted by vesicle budding into a clathrin-coated vesicle. Coated pits form on the plasma membrane, where they are involved in receptor-mediated selective transport of many proteins and other macromolecules across the cell membrane, in the trans-Golgi network, and on some endosomes.
Identifier: GO:0005905
Synonyms: coated pit
Parent terms: is a membrane; part of endomembrane system
Child terms with annotated genes: clathrin coat of coated pit (9)
Aspect: cellular component
Evidence codes: IBA biological aspect of ancestor; IEA electronic annotation

Genes annotated directly: is active in, IBA | located in, IEA (18):
- AT1G14686 (ENTH/ANTH/VHS superfamily protein)
- AT2G01920 (ENTH/VHS/GAT family protein)
- AT4G32285 (ENTH/ANTH/VHS superfamily protein)
- AT1G68110 (ENTH/ANTH/VHS superfamily protein)
- AT1G03050 (ENTH/ANTH/VHS superfamily protein)
- AT4G25940 (ENTH/ANTH/VHS superfamily protein)
- AT4G40080 (ENTH/ANTH/VHS superfamily protein)
- AT1G14910 (ENTH/ANTH/VHS superfamily protein)
- AT2G01600 (ENTH/ANTH/VHS superfamily protein)
- AT5G35200 (ENTH/ANTH/VHS superfamily protein)
- AT1G25240 (ENTH/VHS/GAT family protein)
- AT4G02650 (ENTH/ANTH/VHS superfamily protein)
- AT5G10410 (ENTH/ANTH/VHS superfamily protein)
- AT1G33340 (ENTH/ANTH/VHS superfamily protein)
- AT5G57200 (ENTH/ANTH/VHS superfamily protein)
- AT5G65370 (ENTH/ANTH/VHS superfamily protein)
- AT1G05020 (ENTH/ANTH/VHS superfamily protein)
- AT2G25430 (epsin N-terminal homology (ENTH) domain-containing protein / clathrin assembly protein-like protein)

Further genes annotated to more specific terms (9):
AT3G11130, AT3G08530, alpha-ADR, AT2G20760, CLC2, AT3G51890, AT5G46630, AT5G22780, AT1G47830
